presynaptic membrane organization
Homo sapiens, miEAA, miRPathDB GO Biological process mature

microRNAs (7):
hsa-miR-429, hsa-miR-3201, hsa-miR-141-3p, hsa-miR-200a-3p, hsa-miR-200b-3p, hsa-miR-200c-3p, hsa-miR-4791
